# Viral Myocarditis

Organism: Homo sapiens
Source: Rat Genome Database disease ontology annotations
Evidence codes: IDA direct assay; IEP expression pattern; IMP mutant phenotype; ISO sequence orthology

An uncommon inflammatory disorder of the myocardium caused by a virus.

Genes annotated directly (27):
- SRF (serum response factor): severity, ISO PMID:25998987
- CD55 (CD55 molecule (Cromer blood group)): treatment, IMP PMID:12533688
- MIR146B (microRNA 146b): ameliorates, IMP PMID:23588407
- CD40 (CD40 molecule): ISO PMID:10440754
- ADAR (adenosine deaminase RNA specific): ISO PMID:27584568; ISO PMID:30669342
- ICAM1 (intercellular adhesion molecule 1): ISO PMID:11156888 | treatment, ISO PMID:11092674
- MIR21 (microRNA 21): ameliorates, ISO PMID:23544605; ISO PMID:23588407
- CD80 (CD80 molecule): treatment, ISO PMID:29039143
- CD1D (CD1d molecule): ameliorates, ISO PMID:12626572
- NRG1 (neuregulin 1): ISO PMID:31396490
- IL21 (interleukin 21): treatment, ISO PMID:25889760
- IDO1 (indoleamine 2,3-dioxygenase 1): ISO PMID:31416389
- F3 (coagulation factor III, tissue factor): ISO PMID:18495150
- IFNG (interferon gamma): treatment, ISO PMID:11092674
- IFNB1 (interferon beta 1): exacerbates, ISO PMID:15249500
- PPIA (peptidylprolyl isomerase A): ameliorates, ISO PMID:22446162
- CD86 (CD86 molecule): treatment, ISO PMID:10398149
- PLAU (plasminogen activator, urokinase): susceptibility, ISO PMID:19246678
- IL33 (interleukin 33): treatment, ISO PMID:28041873
- CASP8 (caspase 8): ISO PMID:21055654
- CD40LG (CD40 ligand): treatment, ISO PMID:11945021; ISO PMID:19914091; ISO PMID:9721703
- IL17A (interleukin 17A): treatment, ISO PMID:23702425
- CASP3 (caspase 3): IEP PMID:24303754; ISO PMID:21055654 | treatment, IDA PMID:29977885; ISO PMID:27184135; ISO PMID:27693786; 1 more
- SREBF1 (sterol regulatory element binding transcription factor 1): severity, ISO PMID:25998987
- ZC3H12A (zinc finger CCCH-type containing 12A): disease progression, ISO PMID:29043433
- IL6 (interleukin 6): severity, ISO PMID:25998987
- CD8A (CD8 subunit alpha): ISO PMID:17113076

Identifier: DOID:9000469
Synonyms: VMC
Parent terms: is a myocarditis; is a viral infectious disease
